# LINC00448

Organism: Homo sapiens
Source: Enrichr library lncHUB lncRNA Co-Expression
Set type: genes whose expression correlates most with the named gene across public RNA-seq samples
Resource: https://amp.pharm.mssm.edu/lnchub/

Genes (100):
AACS, ABCC11, ABCC12, ACSBG2, ACSL3, ACSM1, ACTL7A, ACTL7B, ACTL9, ACTRT2, AKR1B15, ALOX15B, ANKRD7, APOD, BOD1L2, BPIFA3, C10orf62, C16orf78, C16orf82, CCDC70, CETN1, CIMIP4, CMTM2, CYLC2, DEFB121,
DNAH5, FAM24A, FBLN5, GARIN3, GK2, GLYATL1B, GSTM5, GSTT2, GSTT2B, GUSB, H1-7, HMGB4, IDI1, IQCF3, IRGC, KIF2B, LELP1, LRAT, MAGEB18, MOSMO, MPV17L, MYOM2, OR10A6, OR51B2, OR8G5,
P3R3URF, PDHA2, PGK2, POM121L12, PPP3R2, PRAMEF1, PRAMEF12, PRAMEF13, PRAMEF14, PRAMEF20, PRAMEF6, PRM1, PRM2, PRM3, PRR30, RNASE12, SCP2D1, SERHL2, SERPINE2, SLAMF9, SLC20A1, SLC35F4, SLCO1B7, SPINK8, SPRED3,
SSMEM1, SSU72L6, STC1, SULT1C3, SUN5, SYTL5, TAF11L12, TAF11L14, TEX13A, TEX38, TEX44, TEX48, TGIF2LY, TMEM244, TPD52L3, TRIM43B, TRIM64, TRIM64B, TRIM64C, UBQLN3, UGT2B11, UGT2B28, ZNRF4, ZPBP, ZSCAN4
